# mesonephric mesenchyme of male

Organism: Mus musculus
Source: Alliance of Genome Resources curated wild-type expression
Aspect: anatomical structure

Genes expressed here (213):
- 4933409K07Rik: (TS21, RNA in situ) PMID:19334288; (TS21, RNA in situ)
- 5830407P18Rik: (TS20, RNA in situ)
- 9230110F11Rik: (TS21, RNA in situ)
- Acaa1b (acetyl-Coenzyme A acyltransferase 1B): (TS21, RNA in situ); (TS21, RNA in situ) PMID:21491542
- Ace2: (TS21, RNA in situ); (TS21, RNA in situ) PMID:19334288
- Ackr3: (TS21, RNA in situ)
- Actc1: (TS21, RNA in situ)
- Adam19: (TS20, RNA in situ); (TS21, RNA in situ); 1 more
- Adam24: (TS20, RNA in situ); (TS20, RNA in situ) PMID:19334288
- Adamts5: (TS20, RNA in situ) PMID:21491542; (TS20, RNA in situ); 1 more
- Aff3: (TS21, RNA in situ); (TS21, RNA in situ) PMID:19334288
- Aldh1a2 (aldehyde dehydrogenase family 1, subfamily A2): (TS21, RNA in situ)
- Amh (anti-Mullerian hormone): (TS23, immunohistochemistry) PMID:37787412; (TS21, immunohistochemistry) PMID:37787412; 1 more
- Ano1: (TS23, RNA in situ); (TS20, RNA in situ); 1 more
- Apcdd1: (TS21, RNA in situ)
- Ar: (TS23, immunohistochemistry) PMID:37335379
- Arl1: (TS20, RNA in situ) PMID:19334288; (TS20, RNA in situ)
- Arpc1b: (TS21, RNA in situ); (TS21, RNA in situ) PMID:19334288
- Aspn (asporin): (TS20, RNA in situ)
- Atp5mc1 (ATP synthase membrane subunit c locus 1): (TS21, RNA in situ)
- Axin2: (TS22, RNA in situ)
- Bacc1 (BPTF associated chromatin complex component 1): (TS21, RNA in situ)
- C1qa: (TS20, RNA in situ)
- C1qtnf2: (TS20, RNA in situ)
- C4b: (TS21, RNA in situ)
- Calcb: (TS21, RNA in situ)
- Canx: (TS21, RNA in situ)
- Carhsp1 (calcium regulated heat stable protein 1): (TS20, RNA in situ); (TS20, RNA in situ) PMID:19334288
- Ccne2: (TS21, RNA in situ); (TS21, RNA in situ) PMID:21491542; 1 more
- Cd2ap: (TS21, RNA in situ)
- Cd99l2: (TS21, RNA in situ)
- Cdh11: (TS21, RNA in situ) PMID:19334288; (TS21, RNA in situ); 1 more
- Cdh4: (TS23, RNA in situ)
- Cdkn1a: (TS21, RNA in situ) PMID:19334288
- Cep83: (TS21, RNA in situ)
- Clp1: (TS20, RNA in situ) PMID:21491542; (TS20, RNA in situ)
- Cltrn: (TS21, RNA in situ)
- Cnbp: (TS20, RNA in situ); (TS20, RNA in situ) PMID:19334288
- Col13a1 (collagen, type XIII, alpha 1): (TS20, RNA in situ)
- Col14a1: (TS20, RNA in situ); (TS20, RNA in situ) PMID:19334288
- Col16a1: (TS20, RNA in situ)
- Col23a1: (TS21, RNA in situ)
- Col3a1: (TS21, RNA in situ) PMID:19334288; (TS21, RNA in situ)
- Col4a5 (collagen, type IV, alpha 5): (TS20, RNA in situ)
- Col5a2: (TS20, RNA in situ); (TS20, RNA in situ) PMID:19334288
- Col6a1 (collagen, type VI, alpha 1): (TS23, RNA in situ) PMID:17452023; (TS23, RNA in situ); 3 more
- Col6a3 (collagen, type VI, alpha 3): (TS20, RNA in situ)
- Col8a2 (collagen, type VIII, alpha 2): (TS21, RNA in situ); (TS21, RNA in situ) PMID:19334288
- Col9a1: (TS20, RNA in situ); (TS21, RNA in situ) PMID:19334288; 2 more
- Cpb2: (TS20, RNA in situ)
- Csrp1: (TS21, RNA in situ)
- Cyp51: (TS20, RNA in situ)
- Dact1: (TS21, RNA in situ)
- Dag1: (TS20, RNA in situ)
- Dcn: (TS20, RNA in situ) PMID:19334288; (TS20, RNA in situ)
- Ddr2: (TS21, RNA in situ) PMID:19334288; (TS21, RNA in situ)
- Ddx47: (TS20, RNA in situ); (TS20, RNA in situ) PMID:19334288
- Dlx5: (TS21, RNA in situ)
- Dnajc15: (TS21, RNA in situ)
- Dnm3os: (TS21, RNA in situ); (TS21, RNA in situ) PMID:19334288
- Dnmt1: (TS23, RNA in situ); (TS22, RNA in situ)
- Dzip1: (TS21, RNA in situ)
- Edf1: (TS21, RNA in situ) PMID:19334288; (TS21, RNA in situ)
- Efna1: (TS21, RNA in situ)
- Efr3a: (TS21, RNA in situ)
- Egr1: (TS21, RNA in situ)
- Elovl6: (TS20, RNA in situ)
- Emilin1: (TS21, RNA in situ) PMID:19334288; (TS21, RNA in situ)
- Enc1: (TS21, RNA in situ)
- Enpep: (TS21, RNA in situ) PMID:21491542; (TS21, RNA in situ); 1 more
- Epha4: (TS21, RNA in situ); (TS21, RNA in situ) PMID:21491542; 1 more
- Fam53a: (TS20, RNA in situ); (TS20, RNA in situ) PMID:19334288
- Fbn1: (TS21, RNA in situ); (TS21, RNA in situ) PMID:19334288
- Fbn2: (TS20, RNA in situ) PMID:19334288; (TS20, RNA in situ)
- Fbxo30: (TS20, RNA in situ); (TS20, RNA in situ) PMID:19334288
- Fus: (TS20, RNA in situ)
- Fyttd1: (TS20, RNA in situ)
- Gas6: (TS20, RNA in situ)
- Gja1: (TS23, RNA in situ)
- Gnb4 (guanine nucleotide binding protein (G protein), beta 4): (TS21, RNA in situ)
- Gng2: (TS21, RNA in situ)
- Gpm6b: (TS21, RNA in situ)
- Grhl1: (TS21, RNA in situ)
- Gria4: (TS21, RNA in situ); (TS21, RNA in situ) PMID:19334288
- Gtf2f1: (TS20, RNA in situ)
- Gulp1: (TS21, RNA in situ); (TS21, RNA in situ) PMID:19334288
- Hapln1: (TS21, RNA in situ) PMID:21491542; (TS21, RNA in situ)
- Hdlbp: (TS21, RNA in situ)
- Hmgcs2: (TS21, RNA in situ)
- Hoxa10: (TS20, RNA in situ); (TS20, RNA in situ) PMID:21491542; 1 more
- Id1: (TS21, RNA in situ) PMID:19334288; (TS21, RNA in situ)
- Igdcc3: (TS21, RNA in situ)
- Igfbp2: (TS21, RNA in situ)
- Ints10: (TS20, RNA in situ); (TS20, RNA in situ) PMID:19334288
- Iqgap2: (TS21, RNA in situ)
- Itga9: (TS21, RNA in situ); (TS21, RNA in situ) PMID:19334288
- Itih5: (TS21, RNA in situ); (TS21, RNA in situ) PMID:19334288
- Jag1: (TS20, RNA in situ)
- Kcnj8: (TS21, RNA in situ); (TS21, RNA in situ) PMID:19334288
- Kdm1a: (TS22, RNA in situ); (TS23, RNA in situ)
- Klhl4: (TS21, RNA in situ)
- Kmt2c: (TS21, RNA in situ) PMID:16459028
- Kpna2: (TS20, RNA in situ)
- Lama1 (laminin, alpha 1): (TS20, RNA in situ) PMID:19334288; (TS20, RNA in situ) PMID:21491542; 1 more
- Lamb1: (TS20, RNA in situ) PMID:17452023
- Lef1: (TS21, RNA in situ)
- Lgals1: (TS21, RNA in situ); (TS21, RNA in situ) PMID:19334288
- Limd2: (TS20, RNA in situ)
- Lims1 (LIM and senescent cell antigen-like domains 1): (TS20, RNA in situ)
- Lix1l: (TS21, RNA in situ) PMID:19334288; (TS21, RNA in situ)
- Loxl1 (lysyl oxidase-like 1): (TS20, RNA in situ)
- Lrrc40: (TS20, RNA in situ)
- Lrrn4 (leucine rich repeat neuronal 4): (TS21, RNA in situ)
- Ltbp1: (TS23, RNA in situ); (TS20, RNA in situ); 4 more
- M1ap: (TS21, RNA in situ)
- Macrod2: (TS21, RNA in situ)
- Maf: (TS21, RNA in situ)
- Man1a2: (TS21, RNA in situ)
- Mbtps1: (TS21, RNA in situ)
- Meg3: (TS21, RNA in situ) PMID:19334288; (TS21, RNA in situ)
- Meiob: (TS21, RNA in situ)
- Meis1: (TS20, RNA in situ)
- Mfap1b: (TS20, RNA in situ) PMID:19334288; (TS20, RNA in situ)
- Mfap2: (TS20, RNA in situ) PMID:19334288; (TS20, RNA in situ)
- Mfap4 (microfibrillar-associated protein 4): (TS20, RNA in situ); (TS21, RNA in situ) PMID:19334288; 1 more
- Mfge8: (TS20, immunohistochemistry) PMID:10960788
- Mrps23: (TS21, RNA in situ); (TS21, RNA in situ) PMID:19334288
- Msx2 (msh homeobox 2): (TS21, RNA in situ)
- Mybpc1: (TS21, RNA in situ)
- Myh11: (TS23, RNA in situ)
- Mynn (myoneurin): (TS21, RNA in situ)
- Myo10: (TS20, RNA in situ)
- Myo15b: (TS21, RNA in situ)
- Ncbp2: (TS20, RNA in situ)
- Ndufa11: (TS21, RNA in situ)
- Nebl: (TS21, RNA in situ) PMID:19334288; (TS21, RNA in situ)
- Nfat5: (TS21, RNA in situ)
- Nfia: (TS21, RNA in situ) PMID:19334288; (TS21, RNA in situ)
- Niban1: (TS21, RNA in situ)
- Nid2: (TS20, RNA in situ)
- Nphp1: (TS21, RNA in situ)
- Nr2f1os: (TS21, RNA in situ)
- Nr2f2 (nuclear receptor subfamily 2, group F, member 2): (TS21, RNA in situ); (TS21, RNA in situ) PMID:19334288
- Ntrk3: (TS21, RNA in situ)
- Nuf2: (TS20, RNA in situ); (TS20, RNA in situ) PMID:19334288
- Nusap1: (TS20, RNA in situ)
- Ofd1: (TS21, RNA in situ)
- Olfml3: (TS21, RNA in situ); (TS21, RNA in situ) PMID:19334288
- P4ha1: (TS20, RNA in situ)
- Pcdh19: (TS20, RNA in situ)
- Pcnt: (TS20, RNA in situ) PMID:21491542; (TS20, RNA in situ) PMID:19334288; 1 more
- Pcyox1: (TS20, RNA in situ)
- Pdgfra (platelet derived growth factor receptor, alpha polypeptide): (TS21, RNA in situ); (TS21, RNA in situ) PMID:19334288
- Phc1: (TS20, RNA in situ)
- Phlda2: (TS21, RNA in situ); (TS21, RNA in situ) PMID:19334288
- Pid1: (TS21, RNA in situ); (TS21, RNA in situ) PMID:19334288
- Pja1: (TS20, RNA in situ) PMID:19334288; (TS20, RNA in situ)
- Poldip2 (polymerase (DNA-directed), delta interacting protein 2): (TS20, RNA in situ)
- Prdm1: (TS21, RNA in situ)
- Prickle2: (TS21, RNA in situ)
- Psd2: (TS20, RNA in situ); (TS21, RNA in situ)
- Ptn: (TS20, RNA in situ); (TS20, RNA in situ) PMID:19334288
- Ptprz1: (TS20, RNA in situ)
- Rad23b: (TS20, RNA in situ)
- Rbms2: (TS20, RNA in situ) PMID:19334288; (TS20, RNA in situ)
- Rbp1: (TS21, RNA in situ)
- Reck: (TS21, RNA in situ); (TS21, RNA in situ) PMID:19334288
- Rgs5: (TS21, RNA in situ)
- Rhoa (ras homolog family member A): (TS20, RNA in situ)
- Riok2: (TS20, RNA in situ)
- Rspo1: (TS21, RNA in situ) PMID:19334288; (TS21, RNA in situ)
- S1pr3: (TS21, RNA in situ) PMID:19334288; (TS21, RNA in situ)
- Scnn1b: (TS21, RNA in situ)
- Sema5a: (TS21, RNA in situ); (TS21, RNA in situ) PMID:19334288
- Sgcb: (TS20, RNA in situ)
- Sh3bgrl: (TS20, RNA in situ)
- Slc25a13: (TS20, RNA in situ)
- Slc3a1: (TS21, RNA in situ)
- Smarca5: (TS21, RNA in situ)
- Smchd1: (TS20, RNA in situ); (TS20, RNA in situ) PMID:19334288
- Smoc2: (TS21, RNA in situ) PMID:21491542; (TS21, RNA in situ); 1 more
- Snrnp70: (TS20, RNA in situ)
- Sox17: (TS21, RNA in situ)
- Sparc: (TS20, RNA in situ)
- Spdya: (TS21, RNA in situ); (TS22, RNA in situ)
- Spry2: (TS21, RNA in situ); (TS21, RNA in situ) PMID:19334288
- Srrd: (TS20, RNA in situ); (TS20, RNA in situ) PMID:19334288
- Ssr1: (TS20, RNA in situ)
- Svopl: (TS20, RNA in situ)
- Synpo: (TS21, RNA in situ); (TS21, RNA in situ) PMID:19334288
- Tcn2: (TS21, RNA in situ); (TS21, RNA in situ) PMID:21491542; 1 more
- Tdrkh: (TS21, RNA in situ)
- Tgfb1i1: (TS21, RNA in situ) PMID:19334288; (TS21, RNA in situ)
- Tgfb2: (TS20, RNA in situ)
- Tgfbi: (TS20, RNA in situ); (TS20, RNA in situ) PMID:19334288; 1 more
- Tgfbr1: (TS21, RNA in situ)
- Tmem100: (TS21, RNA in situ); (TS21, RNA in situ) PMID:19334288; 2 more
- Tmem147: (TS21, RNA in situ); (TS21, RNA in situ) PMID:21491542; 1 more
- Tmem45a: (TS21, RNA in situ)
- Trim35: (TS21, RNA in situ)
- Tshz3: (TS21, RNA in situ); (TS21, RNA in situ) PMID:19334288
- Ttr: (TS21, RNA in situ); (TS21, RNA in situ) PMID:21491542
- Unc5cl: (TS21, RNA in situ) PMID:21491542; (TS21, RNA in situ); 1 more
- Upk3a (uroplakin 3A): (TS21, RNA in situ)
- Vcan: (TS20, RNA in situ); (TS20, RNA in situ) PMID:21491542; 1 more
- Vgll3: (TS21, RNA in situ)
- Vldlr: (TS21, RNA in situ)
- Wif1: (TS21, RNA in situ); (TS22, RNA in situ)
- Wnt4: (TS21, RNA in situ); (TS20, RNA in situ) PMID:21491542; 3 more
- Wnt5a: (TS21, RNA in situ)
- Ywhab: (TS20, RNA in situ)
- Zeb2: (TS21, RNA in situ) PMID:19334288; (TS21, RNA in situ)
- Zfp623: (TS20, RNA in situ)

Identifier: EMAPA:29143
Parent terms: is a male reproductive system mesenchyme; part of mesonephros of male
